Neoplasms, Therapy-Associated
Homo sapiens, DisGeNET, all sources

UMLS: C0086696
Class: Neoplastic Process

Score 0.3 or more (6):
- CSF3 (colony stimulating factor 3)
- DAPK1 (death associated protein kinase 1)
- GSTM1 (glutathione S-transferase mu 1)
- PML (PML nuclear body scaffold)
- RAD9A (RAD9 checkpoint clamp component A)
- RARA (retinoic acid receptor alpha)
